abnormal nk t cell number
Mus musculus (genes given as human orthologs), Harmonizome dataset MPO Gene-Phenotype Associations

deviation from the normal number of the distinct lineage of T cells expressing natural killer cell markers and having T cell receptors characterized by the usage of a restricted repertoire of variable region gene segments (Mammalian Phenotype Ontology, MP_0008038)

Link: http://www.informatics.jax.org/searches/Phat.cgi?id=MP:0008038
Set type: phenotype
Association: gene-phenotype associations from phenotyping studies of knockout mice
Measurement: association by various assays depending on phenotype

Genes (51):
ELF4, TMEM98, RAG2, RELB, FARSA, SMS, CD247, IRF1, TBX21, MAP3K14, NHEJ1, SH2D1A, LYST, IL15, GIMAP1-GIMAP5, CCR5, LRMDA, BACH2, ID2, LCP2, CD1D, CXCL16, NFIL3, IL15RA, CARD11,
STAT1, SOCS1, ITK, PRKCQ, TMEM127, IFNG, ARID4A, TXNIP, VAV1, TBK1, SPNS2, ZP1, KMT2E, TOX, IL17RB, PCSK1, ZNF335, ATF2, NFKB1, AIRE, RHOH, ZBTB16, GIMAP6, CCR4, PRDX1,
SAP130
